familial hyperaldosteronism II
Xenopus tropicalis, Alliance of Genome Resources disease annotations

A familial hyperaldosteronism characterized by hypertension due to increased aldosterone, often with hypokalemia that has material basis in heterozygous mutation in the CLCN2 gene on chromosome 3q27.

Identifier: DOID:0061249
Synonyms: Familial Hyperaldosteronism, Type II; FH II; HALD2
Parent terms: is a autosomal dominant disease; is a familial hyperaldosteronism
Evidence codes: IEA electronic annotation

Associated genes (1):
- clcn2 (chloride voltage-gated channel 2): implicated via orthology, IEA based on CLCN2 (Hsa); IEA based on Clcn2 (Mmu)
